Organism: Homo sapiens
Source: Enrichr library Elsevier Pathway Collection
Set type: genes taking part in a curated pathway
Resource: http://www.transgene.ru/disease-pathways/

Genes (12):
MTERF1, MT-TF, MT-TV, MT-TS1, MT-TC, MT-TL1, PPARGC1A, MT-TQ, MT-CO3, MT-ND1, MT-ND5, MT-ND6

Set: Proteins Involved in MELAS Syndrome
